microRNA set: regulation of DNA-templated transcription (GO:0006355)
Species: Mus musculus
Database: miEAA, GO Annotations indirect mature

microRNAs (448):
mmu-let-7a-5p, mmu-let-7b-5p, mmu-let-7c-5p, mmu-miR-101a-3p, mmu-miR-101b-3p, mmu-miR-105, mmu-miR-106a-5p, mmu-miR-106b-5p, mmu-miR-107-3p, mmu-miR-10a-3p, mmu-miR-10a-5p, mmu-miR-10b-5p, mmu-miR-1187, mmu-miR-1192, mmu-miR-1194, mmu-miR-1195, mmu-miR-1198-3p, mmu-miR-1198-5p, mmu-miR-1199-5p, mmu-miR-122-5p, mmu-miR-124-3p, mmu-miR-124-5p, mmu-miR-1249-3p, mmu-miR-1251-5p, mmu-miR-1258-5p,
mmu-miR-125a-3p, mmu-miR-125a-5p, mmu-miR-125b-1-3p, mmu-miR-125b-2-3p, mmu-miR-125b-5p, mmu-miR-1264-3p, mmu-miR-126a-3p, mmu-miR-126a-5p, mmu-miR-128-3p, mmu-miR-129-1-3p, mmu-miR-129-2-3p, mmu-miR-129-5p, mmu-miR-132-3p, mmu-miR-133a-3p, mmu-miR-133b-3p, mmu-miR-134-5p, mmu-miR-136-5p, mmu-miR-137-3p, mmu-miR-138-5p, mmu-miR-139-5p, mmu-miR-140-5p, mmu-miR-141-3p, mmu-miR-142a-3p, mmu-miR-142a-5p, mmu-miR-143-3p,
mmu-miR-144-3p, mmu-miR-145a-5p, mmu-miR-145b, mmu-miR-146a-5p, mmu-miR-148a-3p, mmu-miR-148b-3p, mmu-miR-149-5p, mmu-miR-150-5p, mmu-miR-152-3p, mmu-miR-153-3p, mmu-miR-154-3p, mmu-miR-155-3p, mmu-miR-155-5p, mmu-miR-15a-5p, mmu-miR-16-5p, mmu-miR-17-3p, mmu-miR-17-5p, mmu-miR-181a-5p, mmu-miR-181b-5p, mmu-miR-181c-3p, mmu-miR-181c-5p, mmu-miR-181d-5p, mmu-miR-182-5p, mmu-miR-183-5p, mmu-miR-1839-5p,
mmu-miR-1843a-5p, mmu-miR-185-5p, mmu-miR-186-5p, mmu-miR-188-3p, mmu-miR-188-5p, mmu-miR-1894-5p, mmu-miR-1896, mmu-miR-1897-3p, mmu-miR-1897-5p, mmu-miR-18a-5p, mmu-miR-1903, mmu-miR-190a-5p, mmu-miR-191-5p, mmu-miR-1912-3p, mmu-miR-1927, mmu-miR-1928, mmu-miR-1930-5p, mmu-miR-1933-3p, mmu-miR-1933-5p, mmu-miR-194-5p, mmu-miR-1941-5p, mmu-miR-1943-5p, mmu-miR-1946a, mmu-miR-1952, mmu-miR-1953,
mmu-miR-1954, mmu-miR-1955-3p, mmu-miR-1960, mmu-miR-1969, mmu-miR-196a-5p, mmu-miR-1971, mmu-miR-1981-5p, mmu-miR-1983, mmu-miR-199a-3p, mmu-miR-199a-5p, mmu-miR-19a-3p, mmu-miR-19b-3p, mmu-miR-1a-3p, mmu-miR-1b-5p, mmu-miR-200a-3p, mmu-miR-200b-3p, mmu-miR-200c-3p, mmu-miR-201-5p, mmu-miR-202-3p, mmu-miR-202-5p, mmu-miR-203-3p, mmu-miR-204-5p, mmu-miR-205-5p, mmu-miR-206-3p, mmu-miR-207,
mmu-miR-208a-3p, mmu-miR-20a-5p, mmu-miR-20b-5p, mmu-miR-210-3p, mmu-miR-211-5p, mmu-miR-212-3p, mmu-miR-214-3p, mmu-miR-216a-5p, mmu-miR-216b-5p, mmu-miR-217-5p, mmu-miR-218-5p, mmu-miR-219a-5p, mmu-miR-21a-5p, mmu-miR-22-3p, mmu-miR-221-3p, mmu-miR-222-3p, mmu-miR-223-3p, mmu-miR-224-5p, mmu-miR-23a-3p, mmu-miR-23b-3p, mmu-miR-23b-5p, mmu-miR-24-3p, mmu-miR-26a-5p, mmu-miR-26b-5p, mmu-miR-27a-3p,
mmu-miR-27a-5p, mmu-miR-27b-3p, mmu-miR-28b, mmu-miR-28c, mmu-miR-290a-5p, mmu-miR-291a-3p, mmu-miR-291a-5p, mmu-miR-291b-3p, mmu-miR-291b-5p, mmu-miR-292a-5p, mmu-miR-294-3p, mmu-miR-294-5p, mmu-miR-295-3p, mmu-miR-295-5p, mmu-miR-297a-5p, mmu-miR-297b-3p, mmu-miR-297b-5p, mmu-miR-297c-5p, mmu-miR-298-5p, mmu-miR-29b-1-5p, mmu-miR-29b-3p, mmu-miR-29c-3p, mmu-miR-300-3p, mmu-miR-301b-3p, mmu-miR-302a-3p,
mmu-miR-302b-3p, mmu-miR-302d-3p, mmu-miR-3057-3p, mmu-miR-3057-5p, mmu-miR-3059-5p, mmu-miR-3060-3p, mmu-miR-3062-5p, mmu-miR-3064-3p, mmu-miR-3064-5p, mmu-miR-3065-5p, mmu-miR-3067-5p, mmu-miR-3069-3p, mmu-miR-3071-5p, mmu-miR-3073a-5p, mmu-miR-3074-5p, mmu-miR-3076-5p, mmu-miR-3078-5p, mmu-miR-3079-3p, mmu-miR-3082-3p, mmu-miR-3082-5p, mmu-miR-3085-3p, mmu-miR-3086-3p, mmu-miR-3086-5p, mmu-miR-3087-3p, mmu-miR-3089-5p,
mmu-miR-3090-3p, mmu-miR-3093-3p, mmu-miR-3093-5p, mmu-miR-3095-3p, mmu-miR-3097-3p, mmu-miR-3098-3p, mmu-miR-3098-5p, mmu-miR-30a-5p, mmu-miR-30b-5p, mmu-miR-30c-5p, mmu-miR-30d-5p, mmu-miR-30e-5p, mmu-miR-31-5p, mmu-miR-3100-5p, mmu-miR-3101-5p, mmu-miR-3102-5p, mmu-miR-3103-3p, mmu-miR-3104-5p, mmu-miR-3105-5p, mmu-miR-3108-5p, mmu-miR-3109-3p, mmu-miR-3110-5p, mmu-miR-3113-5p, mmu-miR-320-3p, mmu-miR-323-3p,
mmu-miR-323-5p, mmu-miR-324-3p, mmu-miR-326-3p, mmu-miR-327, mmu-miR-329-3p, mmu-miR-33-5p, mmu-miR-330-5p, mmu-miR-335-3p, mmu-miR-335-5p, mmu-miR-337-3p, mmu-miR-338-3p, mmu-miR-339-5p, mmu-miR-340-5p, mmu-miR-342-3p, mmu-miR-343, mmu-miR-344b-3p, mmu-miR-344d-3p, mmu-miR-344e-3p, mmu-miR-344f-3p, mmu-miR-344f-5p, mmu-miR-346-5p, mmu-miR-3470b, mmu-miR-3471, mmu-miR-3473a, mmu-miR-3473c,
mmu-miR-3473d, mmu-miR-34a-3p, mmu-miR-34b-3p, mmu-miR-34b-5p, mmu-miR-351-5p, mmu-miR-3572-3p, mmu-miR-361-5p, mmu-miR-3618-3p, mmu-miR-362-3p, mmu-miR-362-5p, mmu-miR-363-3p, mmu-miR-363-5p, mmu-miR-369-3p, mmu-miR-374b-5p, mmu-miR-375-3p, mmu-miR-376b-3p, mmu-miR-376c-3p, mmu-miR-377-3p, mmu-miR-378b, mmu-miR-380-3p, mmu-miR-381-3p, mmu-miR-384-3p, mmu-miR-384-5p, mmu-miR-3963, mmu-miR-3965,
mmu-miR-3966, mmu-miR-3967, mmu-miR-3969, mmu-miR-3971, mmu-miR-410-3p, mmu-miR-412-3p, mmu-miR-421-3p, mmu-miR-425-5p, mmu-miR-429-3p, mmu-miR-431-5p, mmu-miR-448-3p, mmu-miR-449a-5p, mmu-miR-450b-3p, mmu-miR-450b-5p, mmu-miR-451a, mmu-miR-452-5p, mmu-miR-455-3p, mmu-miR-465a-5p, mmu-miR-465b-5p, mmu-miR-465c-5p, mmu-miR-466a-3p, mmu-miR-466a-5p, mmu-miR-466b-3p, mmu-miR-466c-3p, mmu-miR-466d-3p,
mmu-miR-466d-5p, mmu-miR-466e-3p, mmu-miR-466e-5p, mmu-miR-466f, mmu-miR-466f-3p, mmu-miR-466h-5p, mmu-miR-466i-3p, mmu-miR-466i-5p, mmu-miR-466j, mmu-miR-466k, mmu-miR-466l-3p, mmu-miR-466l-5p, mmu-miR-466m-3p, mmu-miR-466m-5p, mmu-miR-466n-3p, mmu-miR-466n-5p, mmu-miR-466o-3p, mmu-miR-466p-3p, mmu-miR-466p-5p, mmu-miR-466q, mmu-miR-467b-5p, mmu-miR-467e-5p, mmu-miR-467f, mmu-miR-467g, mmu-miR-467h,
mmu-miR-470-5p, mmu-miR-471-3p, mmu-miR-484, mmu-miR-485-3p, mmu-miR-486a-5p, mmu-miR-488-3p, mmu-miR-489-3p, mmu-miR-490-5p, mmu-miR-491-5p, mmu-miR-495-3p, mmu-miR-499-5p, mmu-miR-500-3p, mmu-miR-501-3p, mmu-miR-501-5p, mmu-miR-503-5p, mmu-miR-504-5p, mmu-miR-5046, mmu-miR-509-5p, mmu-miR-5098, mmu-miR-5099, mmu-miR-5101, mmu-miR-5106, mmu-miR-511-3p, mmu-miR-5110, mmu-miR-5112,
mmu-miR-5113, mmu-miR-5116, mmu-miR-5119, mmu-miR-5121, mmu-miR-5125, mmu-miR-5126, mmu-miR-5127, mmu-miR-5129-5p, mmu-miR-5130, mmu-miR-5132-5p, mmu-miR-5135, mmu-miR-532-3p, mmu-miR-532-5p, mmu-miR-539-3p, mmu-miR-539-5p, mmu-miR-541-5p, mmu-miR-544-3p, mmu-miR-544-5p, mmu-miR-546, mmu-miR-547-3p, mmu-miR-5626-3p, mmu-miR-568, mmu-miR-590-3p, mmu-miR-590-5p, mmu-miR-592-5p,
mmu-miR-653-5p, mmu-miR-654-3p, mmu-miR-665-3p, mmu-miR-669a-3-3p, mmu-miR-669a-3p, mmu-miR-669b-5p, mmu-miR-669c-3p, mmu-miR-669e-5p, mmu-miR-669f-3p, mmu-miR-669g, mmu-miR-669h-3p, mmu-miR-669h-5p, mmu-miR-669k-3p, mmu-miR-669m-3p, mmu-miR-669m-5p, mmu-miR-669n, mmu-miR-669o-3p, mmu-miR-672-3p, mmu-miR-672-5p, mmu-miR-674-5p, mmu-miR-675-3p, mmu-miR-677-5p, mmu-miR-679-5p, mmu-miR-682, mmu-miR-683,
mmu-miR-684, mmu-miR-686, mmu-miR-687, mmu-miR-690, mmu-miR-692, mmu-miR-693-3p, mmu-miR-694, mmu-miR-696, mmu-miR-698-3p, mmu-miR-6998-3p, mmu-miR-7013-3p, mmu-miR-7018-5p, mmu-miR-7025-5p, mmu-miR-703, mmu-miR-706, mmu-miR-709, mmu-miR-712-5p, mmu-miR-717, mmu-miR-7220-5p, mmu-miR-741-3p, mmu-miR-742-3p, mmu-miR-743a-3p, mmu-miR-743b-3p, mmu-miR-743b-5p, mmu-miR-7578,
mmu-miR-758-3p, mmu-miR-759, mmu-miR-760-5p, mmu-miR-761, mmu-miR-764-3p, mmu-miR-7a-5p, mmu-miR-7b-5p, mmu-miR-802-5p, mmu-miR-804, mmu-miR-875-3p, mmu-miR-876-3p, mmu-miR-876-5p, mmu-miR-877-5p, mmu-miR-878-3p, mmu-miR-881-3p, mmu-miR-882, mmu-miR-883b-5p, mmu-miR-9-5p, mmu-miR-93-5p, mmu-miR-96-3p, mmu-miR-96-5p, mmu-miR-98-5p, mmu-miR-99a-5p
